Organism: Homo sapiens
Source: Harmonizome dataset Pathway Commons Protein-Protein Interactions
Set type: interacting protein
Association: protein-protein associations from low-throughput or high-throughput protein-protein interaction data
Measurement: association by data aggregation

Genes (103):
- PLOD3 (procollagen-lysine,2-oxoglutarate 5-dioxygenase 3)
- GLCCI1 (glucocorticoid induced 1)
- PRKAR1A (protein kinase cAMP-dependent type I regulatory subunit alpha)
- TCEAL1 (transcription elongation factor A like 1)
- MAPKAPK3 (MAPK activated protein kinase 3)
- RNF169 (ring finger protein 169)
- PFDN5 (prefoldin subunit 5)
- EEF2 (eukaryotic translation elongation factor 2)
- YWHAG (tyrosine 3-monooxygenase/tryptophan 5-monooxygenase activation protein gamma)
- CCT6A (chaperonin containing TCP1 subunit 6A)
- CEP250 (centrosomal protein 250)
- NEDD8 (NEDD8 ubiquitin like modifier)
- CEP57 (centrosomal protein 57)
- TP53 (tumor protein p53)
- FAM53C (family with sequence similarity 53 member C)
- FBXW8 (F-box and WD repeat domain containing 8)
- MARCKSL1 (MARCKS like 1)
- ARF1 (ARF GTPase 1)
- SKP1 (S-phase kinase associated protein 1)
- CCT7 (chaperonin containing TCP1 subunit 7)
- YWHAZ (tyrosine 3-monooxygenase/tryptophan 5-monooxygenase activation protein zeta)
- DCAF7 (DDB1 and CUL4 associated factor 7)
- TP53BP1 (tumor protein p53 binding protein 1)
- CCT4 (chaperonin containing TCP1 subunit 4)
- GRB2 (growth factor receptor bound protein 2)
- MDM2 (MDM2 proto-oncogene)
- LZTS2 (leucine zipper tumor suppressor 2)
- PDCD5 (programmed cell death 5)
- CUL2 (cullin 2)
- MKNK2 (MAPK interacting serine/threonine kinase 2)
- TRIP13 (thyroid hormone receptor interactor 13)
- MKNK1 (MAPK interacting serine/threonine kinase 1)
- CCT5 (chaperonin containing TCP1 subunit 5)
- COPS4 (COP9 signalosome subunit 4)
- FNTA (farnesyltransferase, CAAX box, subunit alpha)
- VBP1 (VHL binding protein 1)
- ABCD3 (ATP binding cassette subfamily D member 3)
- SIPA1L1 (signal induced proliferation associated 1 like 1)
- MAPK14 (mitogen-activated protein kinase 14)
- TSPAN10 (tetraspanin 10)
- CCT2 (chaperonin containing TCP1 subunit 2)
- CNBP (CCHC-type zinc finger nucleic acid binding protein)
- MAP2K3 (mitogen-activated protein kinase kinase 3)
- CCT8 (chaperonin containing TCP1 subunit 8)
- USP28 (ubiquitin specific peptidase 28)
- RB1 (RB transcriptional corepressor 1)
- CCNA2 (cyclin A2)
- CDKN2A (cyclin dependent kinase inhibitor 2A)
- RBX1 (ring-box 1)
- TSPYL4 (TSPY like 4)
- SMG5 (SMG5 nonsense mediated mRNA decay factor)
- SMG7 (SMG7 nonsense mediated mRNA decay factor)
- RABGAP1 (RAB GTPase activating protein 1)
- PYCR3 (pyrroline-5-carboxylate reductase 3)
- GPRASP2 (G protein-coupled receptor associated sorting protein 2)
- CUL7 (cullin 7)
- MAPK11 (mitogen-activated protein kinase 11)
- TUBB2A (tubulin beta 2A class IIa)
- TCP1 (t-complex 1)
- YWHAQ (tyrosine 3-monooxygenase/tryptophan 5-monooxygenase activation protein theta)
- PPP1R3F (protein phosphatase 1 regulatory subunit 3F)
- USP7 (ubiquitin specific peptidase 7)
- MAZ (MYC associated zinc finger protein)
- UBC (ubiquitin C)
- UBA52 (ubiquitin A-52 residue ribosomal protein fusion product 1)
- NEB (nebulin)
- KAT5 (lysine acetyltransferase 5)
- TUBG1 (tubulin gamma 1)
- CCT6B (chaperonin containing TCP1 subunit 6B)
- DYNLL1 (dynein light chain LC8-type 1)
- TDRD12 (tudor domain containing 12)
- PPM1G (protein phosphatase, Mg2+/Mn2+ dependent 1G)
- CCT3 (chaperonin containing TCP1 subunit 3)
- OLA1 (Obg like ATPase 1)
- BAG6 (BAG cochaperone 6)
- RBL1 (RB transcriptional corepressor like 1)
- EP300 (EP300 lysine acetyltransferase)
- RPS6KA4 (ribosomal protein S6 kinase A4)
- USP11 (ubiquitin specific peptidase 11)
- DYRK1A (dual specificity tyrosine phosphorylation regulated kinase 1A)
- COLGALT1 (collagen beta(1-O)galactosyltransferase 1)
- OBSL1 (obscurin like cytoskeletal adaptor 1)
- RRP1B (ribosomal RNA processing 1B)
- CREBBP (CREB binding lysine acetyltransferase)
- PPP1CA (protein phosphatase 1 catalytic subunit alpha)
- CUL9 (cullin 9)
- BAG2 (BAG cochaperone 2)
- FAM117A (family with sequence similarity 117 member A)
- NUDT16L1 (nudix hydrolase 16 like 1)
- HNRNPUL1 (heterogeneous nuclear ribonucleoprotein U like 1)
- IQGAP1 (IQ motif containing GTPase activating protein 1)
- FNTB (farnesyltransferase, CAAX box, subunit beta)
- TUBB3 (tubulin beta 3 class III)
- RPL5 (ribosomal protein L5)
- KIAA0232 (KIAA0232)
- TROAP (trophinin associated protein)
- MAPKAPK2 (MAPK activated protein kinase 2)
- TRAF1 (TNF receptor associated factor 1)
- TUBB (tubulin beta class I)
- DYNLL2 (dynein light chain LC8-type 2)
- FAM117B (family with sequence similarity 117 member B)
- CUL1 (cullin 1)
- RBL2 (RB transcriptional corepressor like 2)

Set: CCDC8
coiled-coil domain containing 8. This gene encodes a coiled-coil domain-containing protein. The encoded protein functions as a cofactor required for p53-mediated apoptosis following DNA damage, and may also play a role in growth through interactions with the cytoskeletal adaptor protein obscurin-like 1. Mutations in this gene are a cause of 3M syndrome-3 (3M3). [provided by RefSeq, Dec 2011] (NCBI Entrez Gene Database, 83987)
Link: http://www.ncbi.nlm.nih.gov/gene/83987
